microRNA set: RP11-74E22.3
Species: Homo sapiens
Database: miEAA, NPInter mature

microRNAs (5):
- hsa-miR-217-5p
- hsa-miR-3184-3p
- hsa-miR-362-5p
- hsa-miR-423-5p
- hsa-miR-500b-5p
